Set: MP:0003920 abnormal heart right ventricle morphology
Species: Mus musculus
Database: Enrichr library MGI Mammalian Phenotype 2017
Set type: genes associated with a phenotype

Genes (19):
- Ltbp4 (latent transforming growth factor beta binding protein 4)
- Fbn1 (fibrillin 1)
- Ramp2 (receptor (calcitonin) activity modifying protein 2)
- Pla2g4a (phospholipase A2, group IVA (cytosolic, calcium-dependent))
- Pdgfb (platelet derived growth factor subunit B)
- Zfpm2 (zinc finger protein, multitype 2)
- Xirp2 (xin actin-binding repeat containing 2)
- Nkx2-5 (NK2 homeobox 5)
- Timp4 (tissue inhibitor of metalloproteinase 4)
- Pip5k1c (phosphatidylinositol-4-phosphate 5-kinase, type 1 gamma)
- Des (desmin)
- Gata5 (GATA binding protein 5)
- Gja1 (gap junction protein, alpha 1)
- Hand2 (heart and neural crest derivatives expressed 2)
- Mapk7 (mitogen-activated protein kinase 7)
- Pdlim3 (PDZ and LIM domain 3)
- Ryr2 (ryanodine receptor 2, cardiac)
- Tdg (thymine DNA glycosylase)
- Hdac2 (histone deacetylase 2)
